PMC7189569 F4
Homo sapiens, Enrichr library PFOCR Pathways 2023

Study: PMC7189569
Set type: genes read from a pathway figure of a published paper
Resource: https://pfocr.wikipathways.org/

Genes (13):
- TRADD (TNFRSF1A associated via death domain)
- MADD (MAP kinase activating death domain)
- ELK1 (ETS transcription factor ELK1)
- PTGS2 (prostaglandin-endoperoxide synthase 2)
- TRAF3 (TNF receptor associated factor 3)
- AK1 (adenylate kinase 1)
- APAF1 (apoptotic peptidase activating factor 1)
- FADD (Fas associated via death domain)
- TRAF2 (TNF receptor associated factor 2)
- BID (BH3 interacting domain death agonist)
- FOS (Fos proto-oncogene, AP-1 transcription factor subunit)
- NLK (nemo like kinase)
- TNF (tumor necrosis factor)
